Organism: Mus musculus
Source: miEAA, miRWalk GO mature

microRNAs (8):
- mmu-miR-124-3p
- mmu-miR-149-5p
- mmu-miR-24-3p
- mmu-miR-26a-5p
- mmu-miR-324-3p
- mmu-miR-340-5p
- mmu-miR-7b-5p
- mmu-miR-9-5p

microRNA set: GO0000062 fatty acyl coa binding
